Organism: Mus musculus
Source: PathWhiz, Enrichment Map gene sets
Note: members projected from human orthologs

Genes (25):
- Oprm1 (opioid receptor, mu 1)
- Atp1b3 (ATPase, Na+/K+ transporting, beta 3 polypeptide)
- Scn10a (sodium channel, voltage-gated, type X, alpha)
- Kcnd2 (potassium voltage-gated channel, Shal-related family, member 2)
- Slc6a2 (solute carrier family 6 (neurotransmitter transporter, noradrenalin), member 2)
- Atp1a3 (ATPase, Na+/K+ transporting, alpha 3 polypeptide)
- Slc6a3 (solute carrier family 6 (neurotransmitter transporter, dopamine), member 3)
- Atp1a1 (ATPase, Na+/K+ transporting, alpha 1 polypeptide)
- Chrna4 (cholinergic receptor, nicotinic, alpha polypeptide 4)
- Adra1a (adrenergic receptor, alpha 1a)
- Drd1 (dopamine receptor D1)
- Htr1a (5-hydroxytryptamine (serotonin) receptor 1A)
- Cacna2d2 (calcium channel, voltage-dependent, alpha 2/delta subunit 2)
- Cacnb1 (calcium channel, voltage-dependent, beta 1 subunit)
- Chrnb2 (cholinergic receptor nicotinic beta 2 subunit)
- Grin1 (glutamate receptor, ionotropic, NMDA1 (zeta 1))
- Atp1b1 (ATPase, Na+/K+ transporting, beta 1 polypeptide)
- Slc6a4 (solute carrier family 6 (neurotransmitter transporter, serotonin), member 4)
- Cacna1a (calcium channel, voltage-dependent, P/Q type, alpha 1A subunit)
- Pomc (pro-opiomelanocortin-alpha)
- Atp1a2 (ATPase, Na+/K+ transporting, alpha 2 polypeptide)
- Atp1b2 (ATPase, Na+/K+ transporting, beta 2 polypeptide)
- Scn1b (sodium channel, voltage-gated, type I, beta)
- Pcsk2 (proprotein convertase subtilisin/kexin type 2)
- Grin2a (glutamate receptor, ionotropic, NMDA2A (epsilon 1))

Pathway: Hydromorphone Action Pathway
Identifier: PW000416
